Organism: Homo sapiens
Source: Human Phenotype Ontology gene annotations

Genes with this phenotype in their diseases (50):
- ALAS2 (5'-aminolevulinate synthase 2): X-linked sideroblastic anemia 1 (OMIM:300751)
- AMN (amnion associated transmembrane protein): Imerslund-Gräsbeck syndrome (ORPHA:35858, very frequent)
- COX10 (cytochrome c oxidase assembly factor heme A:farnesyltransferase COX10): mitochondrial complex IV deficiency, nuclear type 3 (OMIM:619046, 1/2)
- CUBN (cubilin): Imerslund-Gräsbeck syndrome (ORPHA:35858, very frequent)
- DNAJC21 (DnaJ heat shock protein family (Hsp40) member C21): Shwachman-Diamond syndrome (ORPHA:811, frequent)
- DNM1L (dynamin 1L): Autosomal dominant optic atrophy, classic form (ORPHA:98673, very rare)
- EFL1 (elongation factor like GTPase 1): Shwachman-Diamond syndrome (ORPHA:811, frequent)
- FLVCR1 (FLVCR choline and heme transporter 1): neurodevelopmental disorder with microcephaly, absent speech, and hypotonia (OMIM:621060, 5/24)
- GATA1 (GATA binding protein 1): X-linked dyserythropoietic anemia (OMIM:300835, 8/8)
- HLA-DQA1 (major histocompatibility complex, class II, DQ alpha 1): celiac disease (OMIM:212750)
- HLA-DQB1 (major histocompatibility complex, class II, DQ beta 1): celiac disease (OMIM:212750)
- ITPR3 (inositol 1,4,5-trisphosphate receptor type 3): immunodeficiency 133 (OMIM:621254, 1/1)
- KCNN4 (potassium calcium-activated channel subfamily N member 4): Dehydrated hereditary stomatocytosis (ORPHA:3202, frequent)
- KIF23 (kinesin family member 23): congenital dyserythropoietic anemia type 3 (OMIM:105600)
- LARS1 (leucyl-tRNA synthetase 1): infantile liver failure syndrome 1 (OMIM:615438)
- MTHFD1 (methylenetetrahydrofolate dehydrogenase, cyclohydrolase and formyltetrahydrofolate synthetase 1): combined immunodeficiency and megaloblastic anemia with or without hyperhomocysteinemia (OMIM:617780)
- MTRR (5-methyltetrahydrofolate-homocysteine methyltransferase reductase): Methylcobalamin deficiency type cblE (ORPHA:2169, frequent)
- OPA1 (OPA1 mitochondrial dynamin like GTPase): Autosomal dominant optic atrophy, classic form (ORPHA:98673, very rare)
- PIEZO1 (piezo type mechanosensitive ion channel component 1 (Er blood group)): Dehydrated hereditary stomatocytosis (ORPHA:3202, frequent)
- PPIB (peptidylprolyl isomerase B): Autosomal dominant optic atrophy, classic form (ORPHA:98673, very rare)
- PSMC1 (proteasome 26S subunit, ATPase 1): neurodevelopmental disorder with poor growth, spastic tetraplegia, and hearing loss (OMIM:620071, 3/3)
- RAC2 (Rac family small GTPase 2): neutrophil immunodeficiency syndrome (OMIM:608203, 1/1)
- RACGAP1 (Rac GTPase activating protein 1): Anemia, congenital dyserythropoietic, type IIIb, autosomal recessive (OMIM:619789, 1/1)
- RHAG (Rh associated glycoprotein): Rh deficiency syndrome (ORPHA:71275, very rare)
- RHCE (Rh blood group CcEe antigens): Rh deficiency syndrome (ORPHA:71275, very rare)
- RHD (Rh blood group D antigen): Rh deficiency syndrome (ORPHA:71275, very rare)
- RMRP (RNA component of mitochondrial RNA processing endoribonuclease): cartilage-hair hypoplasia (OMIM:250250)
- RPL11 (ribosomal protein L11): Diamond-Blackfan anemia 7 (OMIM:612562)
- RPL15 (ribosomal protein L15): Diamond-Blackfan anemia 12 (OMIM:615550, 1/1)
- RPL17 (ribosomal protein L17): Diamond-Blackfan anemia 22 (OMIM:621262, 4/9)
- RPL35A (ribosomal protein L35a): Diamond-Blackfan anemia 5 (OMIM:612528)
- RPL5 (ribosomal protein L5): Diamond-Blackfan anemia 6 (OMIM:612561)
- RPS14 (ribosomal protein S14): Myelodysplastic syndrome associated with isolated del(5q) chromosome abnormality (ORPHA:86841, frequent)
- RPS17 (ribosomal protein S17): Diamond-Blackfan anemia 4 (OMIM:612527)
- RPS19 (ribosomal protein S19): Diamond-Blackfan anemia 1 (OMIM:105650, 8/10)
- RPS24 (ribosomal protein S24): Diamond-Blackfan anemia 3 (OMIM:610629)
- RPS26 (ribosomal protein S26): Diamond-Blackfan anemia 10 (OMIM:613309, 4/4)
- RPS28 (ribosomal protein S28): Diamond-Blackfan anemia 15 with mandibulofacial dysostosis (OMIM:606164, 2/2)
- RPS7 (ribosomal protein S7): Diamond-Blackfan anemia 8 (OMIM:612563, 1/1)
- SBDS (SBDS ribosome maturation factor): Shwachman-Diamond syndrome (ORPHA:811, frequent)
- SFXN4 (sideroflexin 4): growth and developmental delay-hypotonia-vision impairment-lactic acidosis syndrome (OMIM:615578, 1/2)
- SLC30A7 (solute carrier family 30 member 7): ZIEGLER-HUANG SYNDROME (OMIM:620501, 2/2)
- SLC4A1 (solute carrier family 4 member 1 (Diego blood group)): Dehydrated hereditary stomatocytosis (ORPHA:3202, frequent)
- TCN2 (transcobalamin 2): transcobalamin II deficiency (OMIM:275350, 1/1)
- TET2 (tet methylcytosine dioxygenase 2): Myelodysplastic neoplasm with low blasts (ORPHA:98826, frequent)
- TINF2 (TERF1 interacting nuclear factor 2): Revesz syndrome (OMIM:268130, 1/1); dyskeratosis congenita, autosomal dominant 3 (OMIM:613990, 2/2)
- TMEM63B (transmembrane protein 63B): developmental and epileptic encephalopathy 118 (OMIM:621250, 5/5)
- TPI1 (triosephosphate isomerase 1): triosephosphate isomerase deficiency (OMIM:615512, 1/2)
- TSR2 (TSR2 ribosome maturation factor): Diamond-Blackfan anemia 14 with mandibulofacial dysostosis (OMIM:300946, 1/2)
- UBA1 (ubiquitin like modifier activating enzyme 1): VEXAS syndrome (OMIM:301054, 24/25)

Further genes annotated to more specific terms (30):
- RPL27 (ribosomal protein L27)
- PRDX1 (peroxiredoxin 1)
- MMACHC (metabolism of cobalamin associated C)
- RPS29 (ribosomal protein S29)
- RPS10 (ribosomal protein S10)
- MTR (5-methyltetrahydrofolate-homocysteine methyltransferase)
- RPS15A (ribosomal protein S15a)
- WFS1 (wolframin ER transmembrane glycoprotein)
- RPL18 (ribosomal protein L18)
- DHFR (dihydrofolate reductase)
- CBLIF (cobalamin binding intrinsic factor)
- RPL35 (ribosomal protein L35)
- RPL9 (ribosomal protein L9)
- HEATR3 (HEAT repeat containing 3)
- ADA2 (adenosine deaminase 2)
- CDAN1 (codanin 1)
- UMPS (uridine monophosphate synthetase)
- HPRT1 (hypoxanthine phosphoribosyltransferase 1)
- LMBRD1 (LMBR1 domain containing 1)
- RPL26 (ribosomal protein L26)
- SLC19A2 (solute carrier family 19 member 2)
- SLC19A1 (solute carrier family 19 member 1)
- RPS27 (ribosomal protein S27)
- MMADHC (metabolism of cobalamin associated D)
- RPS20 (ribosomal protein S20)
- RPL31 (ribosomal protein L31)
- RPL8 (ribosomal protein L8)
- PHGDH (phosphoglycerate dehydrogenase)
- FTCD (formimidoyltransferase cyclodeaminase)
- SLC46A1 (solute carrier family 46 member 1)

Phenotype: Macrocytic anemia
A type of anemia characterized by increased size of erythrocytes with increased mean corpuscular volume (MCV) and increased mean corpuscular hemoglobin (MCH).
Identifier: HP:0001972
Synonyms: Macrocytic anaemia
Parent terms: is a Anemia of inadequate production
Child terms with annotated genes: Megaloblastic anemia (19); Refractory macrocytic anemia (1); Macrocytic dyserythropoietic anemia (28)
